Organism: Caenorhabditis elegans
Source: WormEnrichr library Phenotypes WormBase 2018
Set type: genes associated with a phenotype

Genes (16):
mom-1, oma-1, neg-1, mex-1, apr-1, kin-19, pie-1, mex-6, par-1, cdk-1, mom-4, mig-14, lit-1, mom-5, wrm-1, mom-2

Gene set: excess pharyngeal cells WBPhenotype:0001635
